clathrin-coated vesicle (GO:0030136)
Mus musculus, miEAA, GO Annotations indirect mature

microRNAs (135):
mmu-miR-3110-5p, mmu-miR-876-5p, mmu-miR-665-3p, mmu-miR-199b-3p, mmu-miR-327, mmu-miR-1195, mmu-miR-301b-3p, mmu-miR-19b-3p, mmu-miR-290a-3p, mmu-miR-466o-3p, mmu-miR-105, mmu-miR-26a-5p, mmu-miR-344d-3p, mmu-miR-129-2-3p, mmu-miR-466a-5p, mmu-miR-3100-3p, mmu-miR-292a-5p, mmu-miR-410-3p, mmu-miR-466l-5p, mmu-miR-3064-5p, mmu-miR-5125, mmu-miR-297a-5p, mmu-miR-409-3p, mmu-miR-1199-5p, mmu-miR-412-3p,
mmu-miR-30e-5p, mmu-miR-296-3p, mmu-miR-362-5p, mmu-miR-495-3p, mmu-miR-181a-5p, mmu-miR-15a-5p, mmu-miR-10b-5p, mmu-miR-883a-5p, mmu-miR-377-3p, mmu-miR-669e-5p, mmu-miR-3089-5p, mmu-miR-344e-3p, mmu-miR-466f-3p, mmu-miR-223-3p, mmu-miR-344f-5p, mmu-miR-541-5p, mmu-miR-3065-5p, mmu-miR-466d-3p, mmu-miR-431-5p, mmu-miR-467a-5p, mmu-miR-758-3p, mmu-miR-29a-3p, mmu-miR-142a-5p, mmu-miR-3082-5p, mmu-miR-706,
mmu-miR-466p-3p, mmu-miR-3102-3p, mmu-miR-329-3p, mmu-miR-466a-3p, mmu-miR-149-5p, mmu-miR-1971, mmu-miR-466i-5p, mmu-miR-466p-5p, mmu-miR-466e-5p, mmu-miR-1187, mmu-miR-150-5p, mmu-miR-1943-5p, mmu-miR-466d-5p, mmu-miR-669m-3p, mmu-miR-129-5p, mmu-miR-22-3p, mmu-miR-466n-5p, mmu-miR-216b-5p, mmu-miR-324-3p, mmu-miR-694, mmu-miR-5135, mmu-miR-1927, mmu-miR-7b-5p, mmu-miR-1983, mmu-miR-9-5p,
mmu-miR-1958, mmu-miR-511-3p, mmu-miR-1b-5p, mmu-miR-3966, mmu-miR-297b-5p, mmu-miR-5127, mmu-miR-425-5p, mmu-miR-342-3p, mmu-miR-129-1-3p, mmu-miR-1198-5p, mmu-miR-181b-5p, mmu-miR-153-3p, mmu-miR-669n, mmu-miR-290a-5p, mmu-miR-136-5p, mmu-miR-466n-3p, mmu-miR-3085-3p, mmu-miR-191-5p, mmu-miR-466i-3p, mmu-miR-29b-3p, mmu-miR-34c-5p, mmu-miR-466m-3p, mmu-miR-1946a, mmu-miR-297c-5p, mmu-miR-3087-3p,
mmu-miR-298-5p, mmu-miR-3102-5p, mmu-miR-124-3p, mmu-miR-17-5p, mmu-miR-466e-3p, mmu-miR-292a-3p, mmu-miR-1188-5p, mmu-miR-3109-3p, mmu-miR-3470b, mmu-miR-297b-3p, mmu-miR-181c-5p, mmu-miR-466c-3p, mmu-miR-199a-3p, mmu-miR-339-5p, mmu-miR-1192, mmu-miR-29c-3p, mmu-miR-212-5p, mmu-miR-466k, mmu-miR-759, mmu-miR-804, mmu-miR-5101, mmu-miR-181d-5p, mmu-miR-709, mmu-miR-24-3p, mmu-miR-34b-5p,
mmu-miR-10a-5p, mmu-miR-362-3p, mmu-miR-340-5p, mmu-miR-1981-5p, mmu-miR-1896, mmu-miR-3093-5p, mmu-miR-542-3p, mmu-miR-467g, mmu-miR-466b-3p, mmu-miR-184-3p
